# TRAPPC3

Organism: Homo sapiens
Source: Enrichr library BioPlex 2017
Set type: proteins that physically interact with the named protein or belong to its complex
Resource: http://bioplex.hms.harvard.edu/

Genes (10):
BCL2L14 CCDC102B GLB1 KANK4 STMN4 TBC1D14 TRAPPC1 TRAPPC12 TRAPPC2 TRAPPC5
